Gene list: ventrolateral part of isA
Species: Mus musculus (genes given as human orthologs)
Database: Harmonizome dataset Allen Brain Atlas Adult Mouse Brain Tissue Gene Expression Profiles
Set type: tissue
Association: gene-tissue associations by differential expression of gene across tissues
Measurement: gene expression by in situ hybridization

High expression (71):
KLK10, ABHD15, EVA1C, SPX, H2BW2, HMGCLL1, PAX5, PLCE1, ITGA8, SLC6A4, LRRC43, CCL28, FAAP24, CRYGB, TPH2, NEK3, CHAT, EXD1, SHMT2, MAGEB5, TMX4, PEG3, CYTH4, IRX4, APOH,
AWAT2, HSF5, GJD3, TVP23A, SLC6A2, PTGER2, TSR2, FIRRM, NHEJ1, KCNK5, FEN1, EN1, HPSE, PLCXD3, WASHC4, IBSP, SPCS1, RAB9B, SLX4IP, WDPCP, GPC5, PARP14, RUFY1, C8G, SIMC1,
PCDHAC1, CCT7, TSLIG2, ITIH4, RIMKLB, DKK1, PHTF1, SBK3, PIGN, PRKAG3, SYCP1, ARHGEF15, OAS2, MYBPH, NOX4, DRC11, STON2, INVS, DDC, SUN3, SQLE

Low expression (156):
LRP2, VPS13C, PRKAB1, PKHD1, SLC44A3, OR9Q1, METTL21C, CFAP299, ACVR1C, GCFC2, CSTF2T, MATN2, KCNH3, TMEM220, OR4E2, SYDE2, CLEC4A, SYT5, MIA2, CCDC178, IL6R, MRGPRX3, TAB2, JMJD8, ATAD2,
MGAM, OTOA, INHBE, CALR3, ZNF446, ALG9, SPTLC3, PATE2, TNFRSF11B, TRIP13, L3HYPDH, ADAMTS18, NEURL1B, RNF224, ASB2, ADAMTS15, EBP, TBX6, TSSK4, B3GNT3, TINAG, FOXG1, ALKBH1, INS, CPSF4L,
BLVRB, CDCA7, AP5M1, LYPD4, ARL15, GCNT1, TMEM247, ABHD17C, MKRN1, RAPGEF6, POU5F1, SULT1C2, CLCA2, ADCY4, GALNT7, OMD, TRPM5, MRGPRX2, SOCS6, ADORA2A, GPR35, GALNT4, MFSD2B, SLC10A1, OR2C1,
HOXD13, COL4A4, COMMD2, STK3, RAMP1, LRR1, YIPF7, CCND2, PRRX1, RDH5, ARL13A, SLC25A32, C1orf53, OR13G1, FOXA3, ZNF770, QRFP, DNAJC16, TWF2, ADAMTS6, ZDHHC6, ZDHHC4, PHF21B, HSCB, CPLANE2,
CCDC185, HARS2, VMA22, INMT, ZSCAN10, OR4K1, ASTE1, CFAP251, OR8D4, DPP4, CALHM4, LOC100130301, SPACA1, IL36A, RPL7L1, DAZ2, TM7SF2, DIO2, AP4M1, TUT4, SLC2A9, C20orf173, OBSCN, APLF, SWSAP1,
IL6, RTN4RL1, EIF2AK1, ACMSD, H2AZ2, CASP8AP2, KIF18A, PCDH9, TPH1, DLGAP5, IQCE, TRAM2, OR4C45, ASF1B, CAMK1G, ACAP2, WDR17, SLCO1B3, AZIN1, HOXB3, WDR86, PCDH8, NOTUM, EEFSEC, DDX3Y,
HIVEP3, ZNF14, C14orf39, ZBTB35, ADAMDEC1, FGF17
